factorkappab
Homo sapiens, Harmonizome dataset GeneRIF Biological Term Annotations

Set type: biological term
Association: gene-biological term associations from literature-supported statements describing functions of genes
Measurement: association by literature curation

Genes (137):
AKT1, ATF1, AURKA, BBC3, BCL2, BIRC2, BIRC3, BIRC5, CALCA, CAPN3, CAPNS1, CARD10, CASP2, CCL2, CCL26, CCND1, CCR7, CD40, CD40LG, CD44, CD74, CEBPB, CHUK, CMKLR1, CRH,
CRP, CSF3, CTNNB1, CXCL1, CXCL2, CXCL8, CXCR2, DDIT3, DIO2, DKK1, DRD2, EGR1, EHMT1, ELAVL1, ELK1, EPO, ESR1, EZR, F2R, F3, FDFT1, FGF8, FOXM1, FUS, GAL,
GHRL, GNAI2, HIF1A, HOXA9, ICAM1, IDH1, IFNG, IGF1, IKBKB, IL15, IL1B, IL21, IL2RA, IL6, KHDRBS1, KLF11, KNG1, L1CAM, LCN2, LRP1, LTF, MAP2K4, MAP3K7, MAPK1, MAPK14,
MAPK3, MIF, MIR132, MMP2, MMP9, MST1R, MUC1, NCF1, NFATC1, NFE2L2, NFKB1, NFKB2, NFKBIA, NFKBIB, NGFR, NOD2, NOS2, NOTCH1, NR4A1, OPTN, PARP1, PDPK1, PIDD1, PIK3CA, PPM1D,
PRKACA, PRKCD, PTGES, PTGFR, PTGS2, RAC1, REL, RELA, RGS16, RIPK3, S100A7, SERPINE1, SIRPA, SIRT1, SOCS3, SPI1, STAT3, STAT5A, STAT6, TERT, TGFB1, TGM2, TLR4, TNF, TNFRSF11A,
TNFRSF11B, TNFSF11, TNFSF12, TP53, TP63, TRADD, TRAF1, TRPC1, TRPC6, UGT1A1, VCAM1, XIAP
